Organism: Canis lupus familiaris
Source: Gene Ontology annotations
Aspect: molecular function
Evidence codes: IBA biological aspect of ancestor; IEA electronic annotation

Genes annotated directly (3):
- ACVR1: contributes to, IEA | enables, IEA
- ACVR1B: enables, IBA; IEA
- TGFBR2 (transforming growth factor beta receptor 2): enables, IBA

GO term: activin receptor activity, type I
Combining with activin-bound type II activin receptor to initiate a change in cell activity; upon binding, acts as a downstream transducer of activin signals.
Identifier: GO:0016361
Synonyms: type I activin receptor activity
Parent terms: is a activin receptor activity
